Organism: Candida albicans SC5314
Source: Gene Ontology annotations
Aspect: biological process
Evidence codes: IEA electronic annotation; IMP mutant phenotype

Genes annotated directly (2):
- CAALFM_C701350CA (uncharacterized protein): acts upstream of or within, IEA
- SAM51 (Sam51p): acts upstream of or within, IMP PMID:23151513

Further genes annotated to more specific terms (209):
AEP3, ARC1, ARC19, ARC35, ARP3, ARP8, ASF1, BNI1, BRF1, BRR2, C2_04070C_A, CAALFM_C101010WA, CAALFM_C101630WA, CAALFM_C101900CA, CAALFM_C102290CA, CAALFM_C102490CA, CAALFM_C104490WA, CAALFM_C104710CA, CAALFM_C106840CA, CAALFM_C107280CA, CAALFM_C108470WA, CAALFM_C108610CA, CAALFM_C108690WA, CAALFM_C109020WA, CAALFM_C109620CA,
CAALFM_C111150WA, CAALFM_C112670CA, CAALFM_C200290WA, CAALFM_C200810CA, CAALFM_C201070WA, CAALFM_C202500WA, CAALFM_C202630WA, CAALFM_C202710CA, CAALFM_C204410WA, CAALFM_C205750WA, CAALFM_C205830CA, CAALFM_C206650CA, CAALFM_C206750CA, CAALFM_C206950CA, CAALFM_C207040WA, CAALFM_C207220WA, CAALFM_C207800WA, CAALFM_C209290WA, CAALFM_C300340WA, CAALFM_C300620CA, CAALFM_C301070CA, CAALFM_C301090WA, CAALFM_C301120WA, CAALFM_C301540WA, CAALFM_C302190CA,
CAALFM_C303330CA, CAALFM_C303340CA, CAALFM_C303930WA, CAALFM_C305120CA, CAALFM_C307630CA, CAALFM_C400590CA, CAALFM_C400770CA, CAALFM_C401990WA, CAALFM_C402520CA, CAALFM_C403150WA, CAALFM_C404130WA, CAALFM_C405010WA, CAALFM_C406160WA, CAALFM_C406170CA, CAALFM_C406450WA, CAALFM_C406690CA, CAALFM_C502070CA, CAALFM_C502990WA, CAALFM_C503110CA, CAALFM_C503800WA, CAALFM_C503830CA, CAALFM_C504620CA, CAALFM_C504640CA, CAALFM_C600090WA, CAALFM_C601200WA,
CAALFM_C602250WA, CAALFM_C602310WA, CAALFM_C602460CA, CAALFM_C701610WA, CAALFM_C702480WA, CAALFM_C704170WA, CAALFM_CR00340CA, CAALFM_CR00890CA, CAALFM_CR01070WA, CAALFM_CR01420WA, CAALFM_CR03340CA, CAALFM_CR03430WA, CAALFM_CR04110WA, CAALFM_CR04410WA, CAALFM_CR04650WA, CAALFM_CR05970CA, CAALFM_CR07080WA, CAALFM_CR07200WA, CAALFM_CR08130WA, CAALFM_CR10180WA, CAALFM_CR10260WA, CAALFM_CR10280WA, CAALFM_CR10630WA, CAALFM_CR10760CA, CAC1,
CAC2, CDC10, CDC11, CDC12, CDC45, CHL4, COX17, COX19, CR_00500C_A, CR_03190C_A, CSE4, CSI2, CYC3, DLH1, DPB2, EXM2, FESUR1, GCD11, GIM5, GIN4, HHF1, HHO1, HHT1, HHT21, HIT1,
HTA3, ICE2, INO80, ISY1, LSM4, MCM2, MDM10, MDN1, MIM1, MRT4, MSS51, MTG1, MTW1, MUD2, MZT1, NAP1, NCB2, NDU1, NUO1, NUO2, ORC4, PET100, PFY1, POL2, PPR11,
PPR13, PPR4, PPR7, PRP11, PRP18, PRP39, PRP42, PWP2, RAD51, RAD57, RPG1A, RPL5, RPS14B, RPS28B, RVB1, RVB2, SAM37, SAR1, SBA1, SCM3, SCO1, SDH8, SEC12, SEC65, SGO1,
SHY1, SKY1, SLA2, SMD1, SMD2, SMD3, SME1, SMX2, SNR6, SPC72, SPC97, SPC98, STH1, STU2, SUA71, SUA72, SUI3, SYF1, TAF12, TAF12L, TAF145, TAF19, TAF60, TIF3, TIF5,
TIP120, TOA2, TUB4, VMA6, VPH2, WAL1, YHC1, YKE2, YST1

GO term: protein-containing complex assembly
The aggregation, arrangement and bonding together of a set of macromolecules to form a protein-containing complex.
Identifier: GO:0065003
Synonyms: cellular protein complex assembly
Parent terms: is a cellular component assembly; is a protein-containing complex organization
Child terms with annotated genes: septin ring assembly (5); SRP-dependent cotranslational protein targeting to membrane, signal sequence recognition (1); tubulin complex assembly (6); NADH dehydrogenase complex assembly (15); SCF complex assembly (1); cytochrome complex assembly (29); protein-RNA complex assembly (62); mitochondrial respiratory chain complex assembly (47); respiratory chain complex II assembly (4); SNARE complex assembly (1); proteasome assembly (3); COPII vesicle coat assembly (2); clathrin coat assembly (2); chaperone-mediated protein complex assembly (2); protein polymerization (12); protein complex oligomerization (2); kinetochore assembly (17); protein-DNA complex assembly (32); proton-transporting two-sector ATPase complex assembly (9); mitochondrial outer membrane translocase complex assembly (4); DNA repair complex assembly (3); eukaryotic translation initiation factor 4F complex assembly (1); RNA polymerase I assembly (1); RNA polymerase II core complex assembly (1); RNA polymerase III assembly (1)
